Gene list: KEGG_MEDICUS_REFERENCE_TRANSPORT_OF_GLUTAMINE_SNAT
Species: Homo sapiens
Database: MSigDB 2026.2.Hs, KEGG MEDICUS pathways
Description: Pathway Definition from KEGG: Glutamine(extracellular) -- SNAT -> Glutamine(cyto). Transport of glutamine, SNAT. Pathway ID: N01885. Pathway type: Reference. Pathway class: nt06544 Neuroactive ligand signaling.
Exact source: N01885

Members (6):
SLC38A1, SLC38A2, SLC38A3, SLC38A5, SLC38A7, SLC38A8
